Organism: Homo sapiens
Source: SynGO expert annotations, shown on human orthologs

Genes annotated directly (12):
- CRKL (CRK like proto-oncogene, adaptor protein): (Intact tissue, Antibody, Confocal) PMID 21041412
- NBEA (neurobeachin): (Intact tissue, Antibody, Electron Microscopy) PMID 11102458
- TENM2 (teneurin transmembrane protein 2): (Intact tissue, Non-neuronal tissue, Over-expression, Antibody, Electron Microscopy, Western blot, Biochemical fractionation, Protein-protein interaction) PMID 21724987
- C1QA (complement C1q A chain): (Intact tissue, Antibody, Electron Microscopy) PMID 23946404
- FARP1 (FERM, ARH/RhoGEF and pleckstrin domain protein 1): (Intact tissue, Cultured neurons, Over-expression, Antibody, Western blot, Biochemical fractionation, IP + WB/MSMS) PMID 23209303
- CTNNA2 (catenin alpha 2): (Intact tissue, Antibody, Electron Microscopy, IP + WB/MSMS) PMID 8909549
- MAGI2 (membrane associated guanylate kinase, WW and PDZ domain containing 2): (Cultured neurons, Antibody, Confocal) PMID 17059560
- C1QB (complement C1q B chain): (Intact tissue, Antibody, Electron Microscopy) PMID 23946404
- FBXO2 (F-box protein 2): (Cultured neurons, Non-neuronal tissue, Over-expression, Antibody, Confocal, Protein-protein interaction) PMID 15809437
- VWC2 (von Willebrand factor C domain containing 2): (Intact tissue, Antibody, Genetic transformation, Whole-cell patch clamp, IP + WB/MSMS) PMID 37591201
- PPP1R9B (protein phosphatase 1 regulatory subunit 9B): (Intact tissue, Antibody, Electron Microscopy) PMID 9275233
- C1QC (complement C1q C chain): (Intact tissue, Antibody, Electron Microscopy) PMID 23946404

Synaptic term: extrinsic component of postsynaptic membrane
Identifier: GO:0098890
Parent terms: under postsynaptic membrane
